Factor: AATF (apoptosis antagonizing transcription factor)
Species: Homo sapiens
Database: ChIP-Atlas target genes
Method: ChIP-seq peaks within 1 kb of the transcription start site, averaged over public experiments; at most 1,000 genes are listed

Genes ranked by mean peak score (3):
H2BC26, H2AC25, MTRNR2L8
